RBCK1 (RANBP2-type and C3HC4-type zinc finger containing 1)
Homo sapiens, ChEA3 tissue library, skin

Content: genes co-expressed with the factor in samples of this tissue

Co-expressed genes (300):
TRIB3, PPDPF, MSLN, INPP5D, MICALL1, RHOD, ARRDC1, NFKBIL1, CES2, FBXO2, EPS8L2, RPS2P5, PITPNM3, ERICH2, BCL2L1, TMEM61, ENTPD2, SERINC2, ZNF524, PORCN, DDRGK1, PACSIN3, SLC38A5, S100A14, SSH3,
TSSK6, S100A16, CBLC, OPLAH, HSF1, DNAL4, CDKN1A, GIPC1, EFNB1, MKNK2, PLCD3, MISP, TPD52L2, STARD10, ETNK2, SLC3A2, STXBP2, ADAM15, ELMO3, PWWP2B, SLC2A4RG, PPP1R14B, PHLDA3, C19orf33, IZUMO4,
ARL4D, SLC7A5, HOMER3, PDLIM1, PRDX5, B4GALT2, R3HDM4, RNF187, STUB1, CTB-60B18.23, DDIT4, PCK2, SOX15, ESRRA, ZNF205, TMEM102, PI4K2A, UBAP1, AGRN, TRAF7, CDH3, INO80B-WBP1, FSTL3, NFE2L1, SLC9A1,
DVL1, DNAJB2, MDFI, GPR108, CGB7, CAPN1, MID1IP1, GNA15, CTB-60B18.22, C22orf23, KHNYN, SHMT2, ECI1, GPX1, HSPB1, TLE5, THSD1, NAPRT, SHC1, KRT17, CLMB, ZNF777, TADA3, COPE, MSLNL,
BAK1, RPS6KA4, TAX1BP3, ZNF787, MLF2, ATF4, PRKCZ, TMEM63B, GNB2, TMEM141, ZNF282, CHLSN, CNKSR1, ARL6IP4, SLC25A6, VASP, BAIAP2L1, PRICKLE3, ALDH4A1, ZNF598, LIMK2, BCAM, CBX4, SEMA3F, SESN2,
GJB3, SERPINF2, MANF, ARF5, TMEM250, FLII, PRRG2, HES2, NHSL3, SLC25A39, REEP4, CEP170B, SH3TC1, RNF167, NSMF, KDF1, GPC1, PROSER2, SPINT2, SHARPIN, TBC1D2, GREP1, EVPLL, TRABD, FKBP8,
KLF16, SLC75A1, STK11, CCDC61, RPL28, LRRC73, BBLN, AJUBA, GUK1, TMBIM1, ARHGEF16, RRAS, SCRIB, IRAK1, YDJC, CPTP, TSPAN17, ERF, RNF126, UBE2Z, STX5, CTDNEP1, RHBDL1, ARTN, FPGS,
AARS1, GTPBP2, MAP2K2, UBALD1, RNPEP, MZT2B, GTPBP6, PGLS, TMED9, FTSJ1, SNAPC2, IMPDH1, ZNF219, STK16, CCNO, TNFRSF12A, TM7SF3, AP1S1, GRINA, KRT5, MAF1, ZBTB22, AXIN1, APH1A, EPHB4,
MGAT4B, DUSP7, JOSD1, TMEM256-PLSCR3, ATG4D, SACK1H, IRX4, NELFB, CCDC124, EIF4EBP1, RP11-434D2.11, CORO1B, SLC1A5, ITGA3, PPP2R5B, RALY, ARID3C, HRAS, CNOT12, TRIP10, AUP1, SLC20A2, ARHGEF18, RPS6KA1, VPS37C,
ENTPD6, RP11-5P18.10, LEMD2, BAD, ZNF653, ZBTB45, RASSF7, TMEM129, SULF2, GRN, AC006449.1, AC006449.2, TMUB1, RPL27A, TSR3, TMEM238, CUL9, ADRM1, LMAN2, RPS16, ZNF837, RAD23A, NOTCH1, SHKBP1, PLCH2,
MAP7D1, LRRC75B, EVI5L, PITPNM1, YKT6, DGKZ, TRIM25, RTN4R, SLC22A14, GSK3A, CDC34, FAU, SPINT1, CAPNS1, LURAP1L, BAX, CDIP1, GPR87, TNIP1, CDK16, TSSC4, LAMB3, MINK1, SYNGR2, CD1D,
PANX2, RELL2, FDXR, WBP2, UBXN1, CHMP1A, CLSTN1, RFNG, ATF6B, LSR, SFN, ADIPOR1, DNASE2, TSC22D4, DOHH, PLXNB2, RELA, RP11-763B22.3, TOLLIP, WASH7P, TMEM265, MROH6, AIFM3, ALS2CL, ARL8A
